# L-leucine:2-oxoglutarate transaminase activity

Organism: Escherichia coli K-12
Source: Gene Ontology annotations
Aspect: molecular function
Evidence codes: IEA electronic annotation; IMP mutant phenotype

Catalysis of the reaction:L-leucine + 2-oxoglutarate = 4-methyl-2-oxopentanoate + L-glutamate.

Genes annotated directly (2):
- ilvE (branched-chain-amino-acid aminotransferase): enables, IEA
- tyrB (tyrosine aminotransferase): enables, IMP PMID:361681

Identifier: GO:0052654
Synonyms: L-leucine aminotransferase activity; L-leucine-2-oxoglutarate transaminase activity
Parent terms: is a branched-chain-amino-acid:2-oxoglutarate transaminase activity
